otopalatodigital syndrome type 1
Rattus norvegicus, Rat Genome Database disease ontology annotations

An otopalatodigital syndrome spectrum disorder characterized by cleft palate, mild skeletal anomalies including digital anomalies, and conductive deafness caused by ossicular anomalies that has material basis in heterozygous or hemizygous mutation in exon 3, 4, or 5 of the FLNA gene on chromosome Xq28.

Identifier: DOID:0111783
Synonyms: OPD1; OPD I SYNDROME; OPD syndrome 1; Opd Syndrome, Type 1; oto-palato-digital syndrome, type 1; oto-palato-digital syndrome, type I
Parent terms: is a X-linked dominant disease; is a otopalatodigital syndrome spectrum disorder
Evidence codes: ISO sequence orthology

Genes annotated directly (2):
- Flna (filamin A): ISO from OMIM; ISO from ClinVar PMID:10982489; ISO from CTD PMID:12612583; 1 more
- Ofd1 (Ofd1 centriole and centriolar satellite protein): ISO from CTD PMID:16783569
